Organism: Macaca mulatta
Source: Gene Ontology annotations
Aspect: biological process
Evidence codes: IBA biological aspect of ancestor; IEA electronic annotation

Genes annotated directly (1):
- LGALS3 (galectin 3): involved in, IBA; IEA

Genes annotated directly: involved in, IEA (5):
CXCL12 GCG PDGFB PDGFRB TRPV2

Further genes annotated to more specific terms (2):
GRM6, MS4A1

GO term: positive regulation of calcium ion import
Any process that increases the rate, frequency, or extent of the directed movement of calcium ions into a cell or organelle.
Identifier: GO:0090280
Parent terms: is a positive regulation of calcium ion transport; is a regulation of calcium ion import
Regulates: positively regulates calcium ion import
Child terms with annotated genes: positive regulation of calcium ion import across plasma membrane (2)
